Relations of Homo sapiens CKAP2 in curated interaction databases, through Pathway Commons

CKAP2 interacts with ACACA (BioGRID) [PMID 33961781]; ACTG1 (BioGRID) [PMID 35271311]; AGR2 (BioGRID) [PMID 20888340]; AHSA1 (BioGRID) [PMID 26693507]; APP (IntAct/BioGRID) [PMID 28514442, 33961781]; ARHGEF2 (BioGRID) [PMID 29089450]; BAG2 (BioGRID) [PMID 33961781]; C9orf78 (BioGRID) [PMID 35241646]; CAMK2A (IntAct/BioGRID) [PMID 32707033]; CAMK4 (IntAct/BioGRID) [PMID 32707033]; CAMSAP2 (BioGRID) [PMID 34079125]; CAPN13 (BioGRID) [PMID 33961781]; CCNF (BioGRID) [PMID 36114006]; CDC14A (IntAct/BioGRID) [PMID 27880917]; CENPJ (BioGRID) [PMID 24613305]; CEP104 (IntAct/BioGRID) [PMID 26638075]; CEP120 (IntAct/BioGRID) [PMID 26638075]; CEP162 (IntAct/BioGRID) [PMID 26638075]; CEP170 (IntAct/BioGRID) [PMID 26638075]; CEP55 (BioGRID) [PMID 35271311]; CFTR (IntAct) [PMID 36012204]; CLIP1 (BioGRID) [PMID 34079125]; CNTRL (IntAct/BioGRID) [PMID 26638075]; DCTN1 (IntAct/BioGRID) [PMID 26638075, 34079125]; DDOST (BioGRID) [PMID 35271311].
CKAP2 interacts with DDRGK1 (BioGRID) [PMID 32807901]; DYNLT1 (BioGRID) [PMID 26638075, 28718761]; EGFR (BioGRID) [PMID 24797263]; ESCO2 (BioGRID) [PMID 33961781]; ESR1 (IntAct/BioGRID) [PMID 31527615]; ESR2 (BioGRID) [PMID 29509190]; FANCD2 (BioGRID) [PMID 31180492]; FBL (BioGRID) [PMID 34079125]; FBXO7 (BioGRID) [PMID 27503909]; FOCAD (BioGRID) [PMID 33961781]; FZR1 (BioGRID) [PMID 17339342, 33306668]; GLP1R (BioGRID) [PMID 26272612]; H2AX (BioGRID) [PMID 28242625]; H2BC10 (IntAct/BioGRID) [PMID 25281560]; H2BC21 (BioGRID) [PMID 35271311]; H2BC4 (IntAct/BioGRID) [PMID 25281560]; H2BC6 (IntAct/BioGRID) [PMID 25281560]; H2BC7 (IntAct/BioGRID) [PMID 25281560]; H2BC8 (IntAct/BioGRID) [PMID 25281560]; H4C1 (BioGRID) [PMID 30804502]; H4C11 (BioGRID) [PMID 30804502]; H4C12 (BioGRID) [PMID 30804502]; H4C13 (BioGRID) [PMID 30804502]; H4C14 (BioGRID) [PMID 30804502]; H4C15 (BioGRID) [PMID 30804502].
CKAP2 interacts with H4C16 (BioGRID) [PMID 30804502]; H4C2 (BioGRID) [PMID 30804502]; H4C3 (BioGRID) [PMID 30804502]; H4C4 (BioGRID) [PMID 30804502]; H4C5 (BioGRID) [PMID 30804502]; H4C6 (BioGRID) [PMID 30804502]; H4C8 (BioGRID) [PMID 30804502]; H4C9 (BioGRID) [PMID 30804502]; HECTD1 (BioGRID) [PMID 29511261]; HERC2 (BioGRID) [PMID 35271311]; HNRNPL (BioGRID) [PMID 28611215]; HSPA5 (BioGRID) [PMID 35271311]; IGHA1 (IntAct) [PMID 15174051]; INSIG1 (BioGRID) [PMID 32322062]; INSIG2 (BioGRID) [PMID 32322062]; JUN (IntAct) [PMID 25609649]; KIAA0753 (IntAct/BioGRID) [PMID 24613305, 26638075]; KIF22 (IntAct/BioGRID) [PMID 26496610, 35271311]; KIF2A (BioGRID) [PMID 34079125, 35271311]; KRT19 (BioGRID) [PMID 34079125]; LCA5 (IntAct/BioGRID) [PMID 26638075]; LDHD (IntAct/BioGRID) [PMID 26496610]; LRRC45 (BioGRID) [PMID 33961781]; LRRK1 (IntAct/BioGRID) [PMID 24947832, 29513927]; LRRK2 (IntAct) [PMID 31046837].
CKAP2 interacts with MAD2L1 (BioGRID) [PMID 33961781]; MAP4 (BioGRID) [PMID 35271311]; MAP7D1 (BioGRID) [PMID 35271311]; MAP9 (BioGRID) [PMID 33961781]; MAPRE1 (BioGRID) [PMID 34079125, 35271311]; MAPRE3 (BioGRID) [PMID 34079125]; MCM10 (BioGRID) [PMID 33961781]; MED18 (BioGRID) [PMID 35271311]; MED20 (IntAct/BioGRID) [PMID 25281560]; MIS12 (IntAct/BioGRID) [PMID 26496610]; MTDH (BioGRID) [PMID 33961781]; MYC (BioGRID) [PMID 35013218]; MYCBP2 (BioGRID) [PMID 35271311]; MYCN (BioGRID) [PMID 35013218]; NAA40 (BioGRID) [PMID 33916271]; NCBP3 (IntAct/BioGRID) [PMID 26496610]; NEK4 (BioGRID) [PMID 25798074]; NIN (IntAct/BioGRID) [PMID 26638075, 28718761]; NINL (IntAct/BioGRID) [PMID 26638075, 28718761]; OAS2 (BioGRID) [PMID 33961781]; OST4 (BioGRID) [PMID 35271311]; OTUB1 (IntAct/BioGRID) [PMID 26752685]; OTUD4 (BioGRID) [PMID 33961781]; PAK6 (BioGRID) [PMID 33961781]; PCM1 (IntAct/BioGRID) [PMID 26638075, 34079125].
CKAP2 interacts with PLEKHA4 (BioGRID) [PMID 31091453]; POC1A (IntAct/BioGRID) [PMID 26638075]; POLR3E (BioGRID) [PMID 33961781]; PRC1 (BioGRID) [PMID 31586073]; PRKACA (BioGRID) [PMID 33957083]; RBMXL1 (BioGRID) [PMID 33961781]; RC3H1 (BioGRID) [PMID 30209976]; RET (BioGRID) [PMID 26638075, 34079125]; RMDN3 (BioGRID) [PMID 32877691]; S100A6 (BioGRID) [PMID 33961781]; SEPTIN10 (BioGRID) [PMID 34079125]; SERBP1 (BioGRID) [PMID 34079125]; SLC33A1 (IntAct/BioGRID) [PMID 26496610]; SOX2 (BioGRID) [PMID 34732716]; SPICE1 (IntAct/BioGRID) [PMID 26638075]; SREK1 (BioGRID) [PMID 34133714]; SSBP1 (BioGRID) [PMID 35271311]; SSX2IP (IntAct/BioGRID) [PMID 26638075]; STIM1 (BioGRID) [PMID 34079125]; TANK (IntAct/BioGRID) [PMID 30561431]; TCTE1 (IntAct) [PMID 26638075]; TGOLN2 (BioGRID) [PMID 35696571]; TMEM171 (IntAct/BioGRID) [PMID 26186194, 28514442, 33961781]; TMEM74 (BioGRID) [PMID 33961781]; TNFRSF1B (BioGRID) [PMID 33961781].
CKAP2 interacts with TP53 (BioGRID) [PMID 32807901]; TRAK2 (IntAct/BioGRID) [PMID 26186194, 28514442, 33961781]; TRIM36 (BioGRID) [PMID 34079125]; TRIM67 (BioGRID) [PMID 36215168]; TRMT12 (BioGRID) [PMID 33961781]; TRPM8 (BioGRID) [PMID 33961781]; TTC3 (IntAct) [PMID 35914814]; TUBA1A (BioGRID) [PMID 34079125]; TUBA4A (BioGRID) [PMID 34079125]; TWNK (BioGRID) [PMID 35271311]; UBE2C (BioGRID) [PMID 17339342]; UTP11 (BioGRID) [PMID 33961781]; VPS33B (BioGRID) [PMID 29778605]; WDR46 (BioGRID) [PMID 33961781]; WDR5 (IntAct/BioGRID) [PMID 26496610]; YWHAG (IntAct/BioGRID/HPRD) [PMID 15324660, 36931259]; ZNRD2 (BioGRID) [PMID 35271311]; ZRANB1 (BioGRID) [PMID 35944360].